Intracellular chloride channel family (CLIC)
Drosophila melanogaster, FlyBase gene groups

Identifier: FBgg0000566
Parent terms: subgroup of Chloride channel subunits (CLC)

Members (1):
- Clic (Chloride intracellular channel)
